Organism: Arabidopsis thaliana
Source: Gene Ontology annotations
Aspect: molecular function
Evidence codes: IBA biological aspect of ancestor; IDA direct assay; IEA electronic annotation

Genes annotated directly (7):
- AT4G34660 (SH3 domain-containing protein): enables, IDA PMID:28584166
- ATPI4K ALPHA (Phosphatidylinositol 3- and 4-kinase family protein): enables, IDA PMID:9712908
- D6PK (D6 protein kinase): enables, IDA PMID:27251533
- PCAP1 (plasma-membrane associated cation-binding protein 1): enables, IDA PMID:18397324
- PLDALPHA1 (phospholipase D alpha 1): enables, IDA PMID:9353280
- PLDBETA1 (phospholipase D beta 1): enables, IDA PMID:9353280
- PLDGAMMA1 (phospholipase D gamma 1): enables, IDA PMID:9353280

Genes annotated directly: enables, IBA (20):
- AT5G65370 (ENTH/ANTH/VHS superfamily protein)
- AT4G40080 (ENTH/ANTH/VHS superfamily protein)
- AT2G01920 (ENTH/VHS/GAT family protein)
- AT5G35200 (ENTH/ANTH/VHS superfamily protein)
- AT2G01600 (ENTH/ANTH/VHS superfamily protein)
- AT1G68110 (ENTH/ANTH/VHS superfamily protein)
- AT5G57200 (ENTH/ANTH/VHS superfamily protein)
- AT1G05020 (ENTH/ANTH/VHS superfamily protein)
- AT1G25240 (ENTH/VHS/GAT family protein)
- AT1G14910 (ENTH/ANTH/VHS superfamily protein)
- AT4G02650 (ENTH/ANTH/VHS superfamily protein)
- AT1G33340 (ENTH/ANTH/VHS superfamily protein)
- AT1G14686 (ENTH/ANTH/VHS superfamily protein)
- SEC3B (exocyst complex component sec3B)
- AT4G32285 (ENTH/ANTH/VHS superfamily protein)
- AT4G25940 (ENTH/ANTH/VHS superfamily protein)
- AT1G03050 (ENTH/ANTH/VHS superfamily protein)
- AT5G10410 (ENTH/ANTH/VHS superfamily protein)
- AT2G25430 (epsin N-terminal homology (ENTH) domain-containing protein / clathrin assembly protein-like protein)
- SEC3A (exocyst complex component sec3A)

Genes annotated directly: enables, IEA (23):
EXO70A1 EXO70A2 EXO70A3 EXO70B1 EXO70B2 EXO70C1 EXO70C2 EXO70D1 EXO70D2 EXO70D3 EXO70E1 EXO70E2 EXO70F1 EXO70G1 EXO70G2 EXO70H1 EXO70H2 EXO70H3 EXO70H4 EXO70H5 EXO70H6 EXO70H7 EXO70H8

GO term: phosphatidylinositol-4,5-bisphosphate binding
Binding to phosphatidylinositol-4,5-bisphosphate, a derivative of phosphatidylinositol in which the inositol ring is phosphorylated at the 4' and 5' positions.
Identifier: GO:0005546
Synonyms: 1-phosphatidyl-1D-myo-inositol 4,5-bisphosphate binding; phosphatidylinositol 4,5-bisphosphate binding; PtdIns(4,5)P2 binding
Parent terms: is a phosphatidylinositol phosphate binding; is a phosphatidylinositol bisphosphate binding
